regulation of myosin-light-chain-phosphatase activity (GO:0035507)
Mus musculus, miEAA, GO Annotations indirect mature

microRNAs (3):
mmu-miR-124-3p, mmu-miR-211-5p, mmu-miR-324-3p
